# ZNF98 (zinc finger protein 98)

Organism: Homo sapiens
Source: ChEA3 tissue library, urinary
Content: genes co-expressed with the factor in samples of this tissue

Co-expressed genes (300):
HAUS6P1, CTD-3105H18.4, BRK1P2, FAM120A2P, RP11-213L8.1, AC138649.1, RP11-318A15.7, BMS1P16, COX4I1P2, RP11-149P14.1, ALG1L11P, RP11-223J15.2, RP11-678G14.5, SMIM11P1, RP11-167P22.4, RP11-143N13.3, GGTLC3, RP3-407E4.2, GFRA4, MTND4LP26, ERHP2, OR6K4P, RP11-726G23.10, RP11-101E5.7, GRPEL2P2,
OC90, RP11-31H5.1, CHRNE, MTCO1P20, CHCHD2P4, RAD51L3-RFFL, SPAG8, RP4-761I2.5, CRIPTOP4, AC007325.3, AC023491.1, RP11-876N24.1, SMIM12P1, C4B_2, SP5, CNN2P8, GM2AP2, RP11-454P7.1, ZNF726, AC138645.1, ZNF676, ZNF257, SSR1P1, ZNF209P, RPL6P5,
ZNF728, RP11-748L13.7, Z97634.3, PCDHGB4, RP11-420K14.1, ZNF415, CTD-2623N2.3, AC073055.2, RP1-37N7.5, RP11-616L12.4, IRX1P1, PSMC1P11, B3GALNT2P1, AC078899.1, IPO7P1, TRAJ29, OSTCP2, PAICSP5, HSPA8P11, SLC35G3, MIA2, RP13-461N9.2, RPL3P12, ZNF734P, RP11-175E9.2,
RP11-420K14.2, CTD-2183H9.3, RPS15AP36, PIP5K1P2, ZNF560, RP11-382N13.4, ZNF253, CYP21A1P, RP11-25H11.1, RP11-613H2.2, TRAJ34, RP11-68L18.2, AC002519.6, RP11-43P8.2, RP3-339A18.3, RP3-343K2.4, ZNF680P1, SLC25A5P3, RPL7P39, SNTG1, RP11-561N12.2, SETP3, AC005740.4, RPL5P20, RP11-22C8.1,
ZNF519P3, SLC30A8, RP11-11N6.1, PAICSP4, HSPA8P5, THAP12P3, RP11-182N22.7, RP5-1050K3.3, RIIAD1, RP11-436P7.2, CTC-535M15.1, RP11-566F5.2, KB-67B5.12, HNRNPKP3, OVCH2, RP11-255M6.1, RP11-15H20.2, RP11-124D9.1, RP11-757H14.2, LPAR4, AC136352.2, QRSL1P2, TERF1P5, GS1-259H13.7, ZNF706,
RP11-507K13.4, CTC-463N11.1, RPL7AP71, FGFR3P6, WBP11P1, SLC25A38P1, WBP1LP8, OR1Q1, RP11-160C18.5, OR7E163P, CH507-210P18.3, BARX1, YME1L1P1, RP1-212G6.4, AC019129.1, RP11-170L3.5, KB-1042C11.1, HSPA8P4, FANCD2P2, TMEM14DP, AC010878.3, RSPH14, KRABD5, CTC-303L1.1, PRPF38AP2,
RPSAP65, RAB4B-EGLN2, ZNF43, SIGLEC5, DHFR2, POTEA, LL0XNC01-221F2.2, VTI1BP2, RP11-173G21.1, GNRHR2P1, RP11-157D18.2, RP11-15P13.1, RPL7P21, CCNJP1, RP11-317N8.4, PCMTD1P2, ACTL7A, URI1, CTD-2290P7.1, GAS2, MRPS11P1, VDAC1P1, RP11-759A9.2, RP11-757G14.3, RPS23P6,
INSM2, RPS7P12, H3P44, CD2AP, RP11-113I24.1, RBM17P4, FNTAP1, TRPC7, UBE3AP2, RP11-300D11.3, RP11-478B9.3, RP11-249L21.4, WIZP1, RPL31P50, NENFP2, AL137860.1, LEMD3, AP000619.6, RP11-351I21.7, EIF3LP1, VN1R85P, KRT18P65, FAR2P3, ZPR1, PRPS1L1,
RP11-589C21.1, TRHDE, RPL27AP8, XRCC6P3, TWF1P1, ATP5F1A, HNRNPA1P45, CTC-308K20.3, ILDR1, LRP6, RPL12P30, E2F6P3, PSAT1P1, F7, ARL5AP4, RP11-143H17.1, RP11-332G1.1, RP11-565J7.1, RP5-930J4.5, THAP12P8, CTC-559E9.12, RPL9P28, PCDHA6, CCL15, BRD7P2,
ZNF254, STRADBP1, SSTR3, PCDHB7, RP11-347H15.3, CTD-2272G21.2, SALL1P1, RP11-294C11.8, H2AZP5, RP11-338O1.3, RP11-384B12.2, FAM231B, HNRNPABP1, HNRNPKP2, CAB39L, ZNF486, BICD1P1, TOX3, RPL37AP1, BNIP3P19, CHCHD2P9, AC006539.2, SRP68P2, PTPN2P2, AC005014.5,
ZNF626, TMEM254, DCAF13P3, RPL5P3, CTD-2647E9.1, TRAJ1, CTC-523E23.10, CTC-459F4.7, RBBP4P5, RP11-47F1.1, RP13-228J13.6, CTBP2P4, SPCS2P3, HNRNPA1P32, HSPD1P21, ZNF90P1, CYP4A44P, GLULP3, GULOP, CTD-2319I12.3, RPL9P33, LDHAL6FP, ACOT12, RP11-405F3.2, HNRNPA1P65,
GAS2L1P2, ARHGAP5, IPO8P1, CT55, PAN3, BFSP2, KRT89P, SLC34A1, CEL, AC092664.1, VCX, HNRNPA3P6, RP11-639F1.2, BZW1P1, RP11-378G13.2, RP11-561O4.1, DPY19L1P1, AC010132.11, HSPA8P16, RP11-363E6.1, RP11-374M1.9, RP11-493G17.4, SUB1P4, RP11-452D2.2, MTCO3P10
